Organism: Caenorhabditis elegans
Source: WormEnrichr library Coexpression Predicted GO Biological Process 2018
Set type: genes predicted for the term from their co-expression with genes already linked to it

Genes (163):
aat-5, abt-2, abts-3, ace-2, acy-1, acy-3, aex-3, alp-1, atgp-1, bar-1, bug-1, camt-1, cca-1, ccb-1, cccp-1, cdk-14, ceh-18, cfi-1, che-12, che-3, clip-1, cpna-1, cpna-5, deb-1, dep-1,
dgk-1, dig-1, dlk-1, dre-1, dyc-1, dys-1, egl-10, egl-15, egl-19, egl-2, egl-8, emb-9, epg-5, eps-8, exc-5, exc-7, F21D12.3, F43B10.1, F54D1.6, fbl-1, feh-1, frm-1, frm-3, fut-8, gap-1,
gbb-1, gcy-12, gcy-28, gon-1, gon-2, hda-4, hif-1, him-4, jnk-1, jph-1, kcc-2, kin-1, kin-2, kin-29, kin-36, let-805, lgc-39, lin-14, lin-18, lin-2, lin-59, lrp-1, marc-5, mca-2, mca-3,
mec-1, mef-2, mgl-2, mlk-1, mrp-1, mup-2, myo-1, myo-3, ncr-1, nep-2, nhl-1, nhr-3, nlg-1, par-1, pat-12, pat-2, pde-1, pde-4, pde-6, pdfr-1, plc-1, plx-2, prdh-1, ptl-1, ptp-3,
qui-1, rbc-1, rbf-1, rig-6, rpm-1, rrc-1, saeg-1, sem-4, set-30, shn-1, slo-1, slo-2, sma-9, snf-11, soc-2, syd-1, syg-1, tank-1, tat-2, tax-6, tmc-1, tom-1, tpa-1, trak-1, tub-2,
twk-8, uig-1, unc-10, unc-103, unc-104, unc-105, unc-13, unc-14, unc-16, unc-18, unc-2, unc-22, unc-36, unc-41, unc-43, unc-44, unc-49, unc-52, unc-53, unc-64, unc-68, unc-7, unc-70, unc-73, unc-79,
unc-80, unc-82, unc-83, unc-89, unc-9, unc-96, vab-10, vab-19, vha-5, Y92H12A.2, ZC190.4, zfh-2, zoo-1

Gene list: positive regulation of muscle contraction (GO:0045933)
